# regulation of filamentous growth of a population of unicellular organisms in response to biotic stimulus

Organism: Candida albicans SC5314
Source: Gene Ontology annotations
Aspect: biological process
Evidence codes: IMP mutant phenotype

Any process that modulates the frequency, rate or extent of filamentous growth of a population of unicellular organisms in response to biotic stimulus.

Genes annotated directly (13):
- AHR1 (Zn(II)2Cys6 transcription factor AHR1): acts upstream of or within, IMP PMID:22073120
- CAALFM_C205770WA (uncharacterized protein): acts upstream of or within, IMP PMID:22073120
- CAT8 (DNA-binding transcription factor): acts upstream of or within, IMP PMID:22073120
- CZF1 (Zn(II)2Cys6 transcription factor CZRF1): acts upstream of or within, IMP PMID:22073120
- HOG1 (mitogen-activated protein kinase): acts upstream of or within, IMP PMID:16467475
- PPR1 (Ppr1p): acts upstream of or within, IMP PMID:22073120
- STB5 (Stb5p): acts upstream of or within, IMP PMID:22073120
- ZCF13 (Zcf13p): acts upstream of or within, IMP PMID:22073120
- ZCF16 (Zcf16p): acts upstream of or within, IMP PMID:22073120
- ZCF2 (Zcf2p): acts upstream of or within, IMP PMID:22073120
- ZCF39 (Zcf39p): acts upstream of or within, IMP PMID:22073120
- ZCF8 (Zcf8p): acts upstream of or within, IMP PMID:22073120
- ZFU2 (Zfu2p): acts upstream of or within, IMP PMID:22073120

Further genes annotated to more specific terms (56):
CCN1, TPK2, RAS1, SRR1, ZCF31, RGD1, TEA1, ROB1, TAC1, CHK1, FLO8, FGR15, MOB2, AFT2, EFG1, ZCF30, CRZ1, NIK1, ASH1, NDT80, ZCF7, CYR1, HAP5, CPH1, SNF2,
BMH1, CAALFM_C205640WA, ZCF10, RIM101, CPH2, SEF1, SKN7, BCR1, SSK1, SWI1, HDA1, ZCF5, ISW2, SPT6, ZCF3, CDC42, CDC24, CTA4, SLN1, SFL2, BRG1, ZCF29, UME6, GRF10, LYS14,
CEK1, GPA2, TSA1, HGC1, TEC1, CLA4

Identifier: GO:1900443
Parent terms: is a regulation of response to biotic stimulus; is a regulation of filamentous growth of a population of unicellular organisms
Regulates: regulates filamentous growth of a population of unicellular organisms in response to biotic stimulus
Child terms with annotated genes: negative regulation of filamentous growth of a population of unicellular organisms in response to biotic stimulus (2); positive regulation of filamentous growth of a population of unicellular organisms in response to biotic stimulus (56)
